# KLF9 (KLF transcription factor 9)

Organism: Homo sapiens
Source: ChEA3, Enrichr query co-occurrence library
Content: the 300 genes that most often appear with the factor in gene lists submitted for enrichment analysis

Co-occurring genes (299):
DUSP12, EGR1, DDIT4, BHLHE40, SGK1, TSC22D3, TXNIP, FOS, KLF4, CDKN1A, KLF6, JUN, DLEC1, RHOB, ZFP36, NCOA3, ERRFI1, GADD45B, FKBP5, HOOK2, PDK4, IRS2, PLPP3, BCL6, NFKBIA,
ZBTB16, ARID5B, TIMP3, BTG2, CEBPD, PGAP3, PHLDA1, PXDN, CCN2, DUSP6, PRNP, JUNB, MT2A, ATF3, ID2, CEBPB, BTG1, EPAS1, AHNAK, ZFP36L1, RGS2, CTDSP2, NR4A1, THBS1, DDR2,
GLUL, CITED2, IER3, SOCS3, KLF2, PIK3R1, GSN, NDRG1, LRIG1, SDC4, ID3, CCN1, NFIL3, ITM2C, FOSL2, ABCA1, SELENOP, EMP1, TRIB1, SLC38A2, GABARAPL1, ID1, SPARC, FBXO32, VEGFA,
TSC22D1, KLF10, DUSP5, SERPINB8, SLC38A1, FOXO1, TINAGL1, MYC, HSPB1, ATP1B1, TOB1, ANXA1, IGFBP5, GATD3, SERPINE1, AKAP12, GADD45A, VIM, GDF15, FN1, SLC2A3, PXMP2, TGFBR3, SERPINE2, PCDHB16,
NR4A2, CYP1B1, CSRNP1, TNS1, TGM2, DHRS3, CD9, HMOX1, CD44, FOSB, ZFP36L2, LONP1, ALDH1A1, IGFBP4, FOXO3, ETS2, DPYSL2, PPP1R15A, ACSL1, HTRA1, GADD45G, HERPUD1, ARRDC3, NR1D2, IGFBP3,
CAV1, CLU, VSIG2, LGALS3, MCL1, SOCS2, GC, AURKB, IFITM3, MAFF, GPX3, RORA, PTP4A3, SMAD7, SLC2A1, TNFAIP3, HOOK1, PLK2, PDPK1, RGCC, INSIG1, FTH1, MGP, ENC1, NFIB,
IL6ST, ADAMTS1, CCND1, JUND, HECA, EGR2, MLF2, CSTB, MGLL, KLF13, RETREG1, PIM3, CXXC1, TIPARP, TGFBI, KLHL24, S100A10, DCN, SPRY1, LGALS1, PLPPR3, NFIA, APOE, COLEC11, CFH,
C3, CCND2, NR3C1, GJA1, MEF2C, RND3, PNRC1, ADM, IRF1, NRP1, NFKBIZ, TIMP2, NAMPT, SOX4, LPL, PDCD4, ITPR1, CAMK2N1, S100A6, PFKFB3, PTGS2, EPHX1, CNTN1, KLF15, ZBTB20,
SQSTM1, CKB, IER2, LIFR, NUPR1, IRF2BP2, CA2, CRYAB, COL1A1, SPRY2, B2M, CLIC4, YPEL2, GBP2, CREBRF, PIK3IP1, COL4A1, NR1D1, SMIM29, PRKCSH, NREP, SIK1, CXCL10, CAVIN2, HBEGF,
ENPP2, NEDD9, H1-2, NFIX, PMEPA1, ANXA2, CTSB, TUBA4A, DUSP4, NDRG2, MRTFA, PLIN2, MTSS1, BCL3, MFGE8, MBNL2, SORL1, ELL2, ZEB2, LPAR1, NR4A3, HHAT, LPIN1, SORBS1, IGFBP7,
SASH1, SESN1, FSTL1, BNIP3, PDE4B, DNPEP, PPP1R3C, CXCR4, CXCL12, MTCH1, F2R, TRAF3, ACTA2, MAFB, IGFBP6, MYLK, MKNK2, SLC25A21, ICAM1, ACTB, UBC, KCTD12, CSRP1, HSPA5, TM4SF1,
TUBA1A, TFRC, LMNA, FERMT2, CPE, NT5E, HIVEP2, TGIF1, IVNS1ABP, HSPA8, HSPB8, ATXN1, HSPH1, TGFBR2, LDLR, ANGPTL4, TPM1, KLF5, DAB2, ZFAND5, TENT5A, ADRB2, CXXC5, SULF2
